RESPONSE TO FENOFIBRATE (TOTAL CHOLESTEROL LEVELS)
Homo sapiens, Enrichr library GWAS Catalog 2025

Set type: genes mapped to variants associated with a trait
Resource: https://www.ebi.ac.uk/gwas

Genes (23):
ABCA1, ANKH, BCAS4, CARD11, CCNE1, COL13A1, DCC, DLGAP1, FAM241B, FBN2, FBXL7, GALC, GPR20, GRM7, HTR1B, IMPG1, NOXA1, NUDT12, RAD51AP2, RAP1GDS1, SLC27A6, SLC44A1, VSNL1
